negative regulation of post-translational protein modification
Bos taurus, Gene Ontology annotations

Any process that stops, prevents or reduces the frequency, rate or extent of post-translational protein modification.

Identifier: GO:1901874
Synonyms: down regulation of post-translational amino acid modification; down regulation of post-translational modification; down regulation of post-translational protein modification; down regulation of posttranslational amino acid modification; down regulation of posttranslational modification; down regulation of posttranslational protein modification
Parent terms: is a negative regulation of protein modification process; is a regulation of post-translational protein modification
Regulates: negatively regulates post-translational protein modification
Child terms with annotated genes: negative regulation of protein modification by small protein conjugation or removal (48)
Aspect: biological process
Evidence codes: IEA electronic annotation

Genes annotated directly (2):
- CRTAP (cartilage associated protein): involved in, IEA
- FLCN (folliculin): involved in, IEA

Further genes annotated to more specific terms (48):
- ADGRB1 (adhesion G protein-coupled receptor B1)
- AKT1 (AKT serine/threonine kinase 1)
- BAG2 (BAG cochaperone 2)
- BAG5 (BAG cochaperone 5)
- BEX3 (brain expressed X-linked 3)
- CAMLG (calcium modulating ligand)
- CAPN3 (calpain 3)
- CDK1 (cyclin dependent kinase 1)
- CEP63 (centrosomal protein 63)
- CEP78 (centrosomal protein 78)
- CHP1 (calcineurin like EF-hand protein 1)
- CRY1 (cryptochrome circadian regulator 1)
- CTNNB1 (catenin beta 1)
- DCUN1D3 (defective in cullin neddylation 1 domain containing 3)
- FSCB (fibrous sheath CABYR binding protein)
- GPS2 (G protein pathway suppressor 2)
- GTPBP4 (GTP binding protein 4)
- HDAC8 (histone deacetylase 8)
- ISG15 (ISG15 ubiquitin like modifier)
- IVNS1ABP (influenza virus NS1A binding protein)
- LOC767968 (brain expressed X-linked 2)
- MAD2L2 (mitotic arrest deficient 2 like 2)
- MARCHF7 (membrane associated ring-CH-type finger 7)
- MINAR1 (membrane integral NOTCH2 associated receptor 1)
- N4BP1 (NEDD4 binding protein 1)
- NXN (nucleoredoxin)
- OGT (O-linked N-acetylglucosamine (GlcNAc) transferase)
- PARK7 (Parkinsonism associated deglycase)
- PARP10 (poly(ADP-ribose) polymerase family member 10)
- PIAS3 (protein inhibitor of activated STAT 3)
- PPIA (peptidylprolyl isomerase A)
- PRKCE (protein kinase C epsilon)
- PRKCG (protein kinase C gamma)
- PRMT3 (protein arginine methyltransferase 3)
- RELA (RELA proto-oncogene, NF-kB subunit)
- SENP2 (SUMO specific peptidase 2)
- SIRT7 (sirtuin 7)
- SPOPL (speckle type BTB/POZ protein like)
- SPRY2 (sprouty RTK signaling antagonist 2)
- SVBP (small vasohibin binding protein)
- TNFAIP3 (TNF alpha induced protein 3)
- TRIM21 (tripartite motif containing 21)
- TTC36 (tetratricopeptide repeat domain 36)
- UBXN1 (UBX domain protein 1)
- UFL1 (UFM1 specific ligase 1)
- USP4 (ubiquitin specific peptidase 4)
- VPS28 (VPS28 subunit of ESCRT-I)
- WNK1 (WNK lysine deficient protein kinase 1)
